GOCC_EXTERNAL_SIDE_OF_PLASMA_MEMBRANE
Mus musculus, MSigDB 2026.2.Mm, GO cellular component

external side of plasma membrane

Exact source: GO:0009897

Members (481):
6030468B19Rik, Abca1, Abcb1b, Abcc4, Abcg1, Abcg2, Ace, Ackr2, Ackr3, Ackr4, Ada, Adam1a, Adam1b, Adam20, Adam21, Adam24, Adam25, Adam26a, Adam26b, Adam29, Adam30, Adam34l, Adam39, Adam4, Adam6a,
Adam6b, Adam9, Adgra3, Adgre1, Adgre5, Agap2, Ager, Akp3, Alcam, Alpi, Amot, Ano1, Anpep, Antxr1, Antxr2, Anxa5, Apoe, Aqp4, Arsa, Art2b, Asgr1, Asgr2, Astn1, Atp1b2, Atp6ap2,
Azgp1, B2m, B4galt1, Bmpr1a, Btla, Btn1a1, Btn2a2, Btnl1, Btnl10, Btnl12, Btnl2, Btnl4, Btnl6, Btnl9, Calr, Capn2, Car4, Ccl19, Ccl21b, Ccr1, Ccr10, Ccr1l1, Ccr2, Ccr3, Ccr4,
Ccr5, Ccr6, Ccr7, Ccr8, Ccr9, Ccrl2, Cd14, Cd163, Cd19, Cd1d1, Cd2, Cd200r1, Cd200r2, Cd200r3, Cd200r4, Cd207, Cd209a, Cd209b, Cd209c, Cd209d, Cd209e, Cd209g, Cd22, Cd226, Cd244a,
Cd248, Cd24a, Cd27, Cd274, Cd276, Cd28, Cd33, Cd34, Cd36, Cd3d, Cd3e, Cd3g, Cd4, Cd40, Cd40lg, Cd44, Cd48, Cd5, Cd55, Cd59a, Cd59b, Cd69, Cd74, Cd79a, Cd79b,
Cd80, Cd83, Cd84, Cd86, Cd8a, Cd8b1, Cd9, Cdh13, Cdh5, Ceacam1, Ceacam15, Ceacam2, Ceacam23, Ceacam3, Ceacam5, Cfh, Chrna4, Chrna7, Chrnb2, Clec10a, Clec12b, Clec14a, Clec2d, Clec2e, Clec2f,
Clec2g, Clec2h, Clec2i, Clec4a2, Clec4b2, Clec4d, Clec4e, Clec4f, Clec4g, Clec4n, Clec7a, Clptm1, Cntfr, Cr1l, Cr2, Crlf1, Crlf2, Csf2rb, Csf2rb2, Csf3r, Ctla4, Ctsb, Ctsk, Ctsl, Cx3cr1,
Cxcl10, Cxcl12, Cxcl9, Cxcr1, Cxcr2, Cxcr3, Cxcr4, Cxcr5, Cxcr6, Dag1, Dlk1, Dnai2, Ece1, Efna5, Eng, Enox2, Enpep, Enpp3, Entpd1, Epha5, Epor, Ermap, F2, F3, Fas,
Fasl, Fcer1a, Fcer1g, Fcer2a, Fcgr1, Fcgr2b, Fcgr3, Fcgr4, Fcgrt, Fcmr, Fcrl5, Fcrl6, Fcrla, Fcrlb, Fga, Fgb, Fgf8, Fgg, Flot1, Flt3, Flt3l, Folr1, Folr2, Gfra1, Gfra2,
Gfra3, Gfra4, Gfral, Ghr, Glra1, Glrb, Gp1ba, Gp2, Gpc4, Gpihbp1, Gria1, Gria2, Gsr, Gucy2g, Gypa, H2-Aa, H2-Ab1, H2-D1, H2-Eb1, H2-Eb2, H2-K1, H2-M1, H2-M10.1, H2-M11, H2-M2,
H2-M3, H2-M9, H2-Q10, H2-Q6, H2-Q7, H2-T23, H2-T24, H2-T3, H60b, H60c, Heg1, Hepacam, Hfe, Htr2c, Hyal2, Hyal5, Icam1, Icos, Icosl, Ide, Ifng, Ighd, Ighg1, Ighm, Iglc1,
Igsf21, Il11ra1, Il11ra2, Il12rb1, Il12rb2, Il13, Il13ra1, Il13ra2, Il17a, Il1r1, Il1rl1, Il21r, Il23r, Il2ra, Il2rb, Il2rg, Il31ra, Il4, Il4ra, Il5ra, Il6, Il6ra, Il6st, Il7r, Il9r,
Insr, Itga1, Itga2, Itga2b, Itga3, Itga4, Itga5, Itga6, Itgae, Itgal, Itgam, Itgav, Itgax, Itgb1, Itgb2, Itgb3, Itgb6, Kcnj3, Kcnj5, Kcnma1, Kdr, Kit, Klra1, Klra4, Klra7,
Klrb1b, Klrb1c, Klrc1, Klrc2, Klrc3, Klrd1, Klre1, Klrk1, Krt18, L1cam, Lag3, Lamp1, Lct, Ldlr, Lepr, Lgals3, Lifr, Lilrb4a, Lrp1, Lrp2, Lrrc24, Ly6a, Ly6c1, Ly6g, Ly6g5b,
Ly6g5c, Ly6g6c, Ly6g6d, Ly75, Ly9, Map3k5, Mcam, Mfge8, Mill1, Mill2, Mog, Mpl, Mr1, Ms4a1, Ms4a2, Muc16, Muc17, Musk, Ncam1, Neu3, Ngfr, Nlgn1, Nrg1, Nt5e, Osmr,
P2rx1, P2rx7, P2ry12, P4hb, Pdcd1, Pdcd1lg2, Pdgfra, Pdpn, Pecam1, Pirb, Plau, Plaur, Plet1, Plg, Plppr4, Prlr, Prnd, Prss8, Ptprc, Raet1d, Raet1e, Rnpep, Robo4, Rorc, Rs1,
Rtbdn, Rtn4r, Rtn4rl2, S1pr1, Scart2, Scnn1a, Scnn1b, Scnn1g, Scube1, Sdc1, Sele, Sell, Selp, Sema7a, Serpina5, Siglece, Skint1, Skint10, Skint11, Skint2, Skint3, Skint4, Skint5, Skint6, Skint7,
Skint8, Skint9, Slamf1, Slamf6, Slamf7, Slamf8, Slamf9, Slc1a1, Slc2a4, Slc38a1, Slc4a3, Slc7a5, Spa17, Spam1, Spn, St14, Stab2, Tas2r118, Tcn2, Tfr2, Tfrc, Tgfbr2, Tgfbr3, Thbd, Thbs1,
Thy1, Tlr2, Tlr4, Tlr8, Tmc1, Tmem123, Tnf, Tnfrsf11a, Tnfrsf13b, Tnfrsf13c, Tnfrsf14, Tnfrsf18, Tnfrsf22, Tnfrsf23, Tnfrsf4, Tnfrsf9, Tnfsf13, Trdc, Trgv3, Trgv5, Trpm8, Trpv1, Ulbp1, Umodl1, Vcam1,
Vpreb1a, Vsir, Vstm5, Vtcn1, Vwf, Xcr1
